Organism: Saccharomyces cerevisiae S288C
Source: Saccharomyces Genome Database phenotype annotations

Genes whose perturbation gives this phenotype (1):
- NIC96 (linker nucleoporin NIC96): conditional, classical genetics, elevated temperature (37°C) PMID:7828598

Phenotype: nuclear import: abnormal
Transport of proteins or RNAs into or out of the nucleus.
